Organism: Homo sapiens
Source: TransmiR v3, ChIP-seq

Level 1: binding at a predicted promoter (34):
hsa-mir-10396a hsa-mir-10396b hsa-mir-10397 hsa-mir-10401 hsa-mir-12136 hsa-mir-1302-10 hsa-mir-1302-2 hsa-mir-1302-3 hsa-mir-17 hsa-mir-18a hsa-mir-19a hsa-mir-19b-1 hsa-mir-20a hsa-mir-3133 hsa-mir-3180-1 hsa-mir-3180-2 hsa-mir-3180-3 hsa-mir-330 hsa-mir-3648-1 hsa-mir-3648-2 hsa-mir-4442 hsa-mir-4745 hsa-mir-5089 hsa-mir-6090 hsa-mir-6129
hsa-mir-6511a-2 hsa-mir-6724-1 hsa-mir-6724-2 hsa-mir-6724-3 hsa-mir-6724-4 hsa-mir-6770-2 hsa-mir-6859-2 hsa-mir-8078 hsa-mir-92a-1

Level 2: binding at a promoter supported by high-throughput data (15):
- hsa-mir-1256
- hsa-mir-1302-4
- hsa-mir-3179-1
- hsa-mir-3179-4
- hsa-mir-3680-1
- hsa-mir-3941
- hsa-mir-4436b-2
- hsa-mir-491
- hsa-mir-6079
- hsa-mir-621
- hsa-mir-6511a-1
- hsa-mir-6770-1
- hsa-mir-6770-3
- hsa-mir-6859-1
- hsa-mir-6859-3

Transcription factor: WAS (WASP actin nucleation promoting factor)
